Optic Neuritis
Homo sapiens, Harmonizome dataset HuGE Navigator Gene-Phenotype Associations

An optic nerve disease that results_in inflammation located_in optic nerve which may cause a complete or partial loss of vision. (Human Disease Ontology, DOID_1210)

Set type: phenotype
Association: gene-phenotype associations by automated GWAS curation
Measurement: genetic association by text-mining

Genes (16):
- APOE (apolipoprotein E)
- HLA-A (major histocompatibility complex, class I, A)
- HLA-B (major histocompatibility complex, class I, B)
- HLA-DPB1 (major histocompatibility complex, class II, DP beta 1)
- HLA-DQA1 (major histocompatibility complex, class II, DQ alpha 1)
- HLA-DQB1 (major histocompatibility complex, class II, DQ beta 1)
- HLA-DRB1 (major histocompatibility complex, class II, DR beta 1)
- IL12A (interleukin 12A)
- IL18 (interleukin 18)
- IL2RA (interleukin 2 receptor subunit alpha)
- IL7R (interleukin 7 receptor)
- IRF8 (interferon regulatory factor 8)
- ITGB3 (integrin subunit beta 3)
- NFKBIL1 (NFKB inhibitor like 1)
- TNF (tumor necrosis factor)
- TNFRSF1A (TNF receptor superfamily member 1A)
